Organism: Drosophila melanogaster
Source: Alliance of Genome Resources disease annotations
Evidence codes: IEA electronic annotation

Associated genes (2):
- p53 (p53): implicated via orthology, IEA based on TP53 (Hsa)
- D (Dichaete): implicated via orthology, IEA based on SOX2 (Hsa)

Further genes annotated to more specific terms (7):
Mdr50, Gpxl, Mdr65, Mdr49, Snr1, Blimp-1, CG10226

Disease: nasal cavity cancer
A respiratory system cancer that is located in the nasal cavity.
Identifier: DOID:10811
Synonyms: malignant neoplasm of nasal cavities; malignant tumor of the nasal cavity
Parent terms: is a respiratory system cancer; is a nasal cavity disease; is a Sinonasal Neoplasms
Child terms with annotated genes: nasal type extranodal NK/T-cell lymphoma (6); nasal cavity carcinoma (1)
